# epicotyl

Organism: Homo sapiens
Source: Harmonizome dataset TISSUES Text-mining Tissue Protein Expression Evidence Scores
Set type: tissue
Association: protein-tissue associations from automated text-mining of biomedical literature
Measurement: association by text-mining

Portion of the shoot of an angiosperm embryo or seedling above the cotyledons. (BRENDA Tissue and Enzyme Source Ontology, BTO_0000402)

Genes (71):
GUSB, NLRC3, MACF1, PHGDH, FUT1, MAT2A, EIF3M, ATP8A1, PABPC1, TPI1, MAT1A, ACO1, ACSL1, KLK15, ADD3, ENTPD8, ADD2, ENTPD3, UPRT, TUBB, MPI, SLC45A2, UBE2N, GPT2, TACSTD2,
BHLHE41, DNAH8, ACSS2, MLYCD, UGDH, HSPB8, ADD1, LRBA, TRIM37, ENTPD1, PVR, GPT, ATP12A, ATP4A, MGAM, JMJD6, CAT, CD82, GP2, HMGA1, CALM3, CALM2, CALM1, APRT, FTL,
SFTPB, FTH1, LUM, ADK, XDH, ODC1, OTC, MTR, ACO2, PAX7, IDH1, DECR1, RAC2, GPI, AOC3, ATP11A, SP7, ZHX2, FOXM1, GLB1, IDH2
